Organism: Rattus norvegicus
Source: Gene Ontology annotations
Aspect: biological process
Evidence codes: IBA biological aspect of ancestor; IEA electronic annotation; ISO sequence orthology

Genes annotated directly (2):
- Kcnq1 (potassium voltage-gated channel subfamily Q member 1): acts upstream of or within, ISO | involved in, IBA; ISO
- Kcnj8 (potassium inwardly-rectifying channel, subfamily J, member 8): involved in, IEA; ISO

Genes annotated directly: involved in, IEA (5):
- Kcne3 (potassium voltage-gated channel subfamily E regulatory subunit 3)
- Scn2b (sodium voltage-gated channel beta subunit 2)
- Kcne5 (potassium voltage-gated channel subfamily E regulatory subunit 5)
- Kcne4 (potassium voltage-gated channel subfamily E regulatory subunit 4)
- Kcnd3 (potassium voltage-gated channel subfamily D member 3)

Genes annotated directly: involved in, ISO (4):
- Kcnh2 (potassium voltage-gated channel subfamily H member 2)
- Kcne1 (potassium voltage-gated channel subfamily E regulatory subunit 1)
- Kcne2 (potassium voltage-gated channel subfamily E regulatory subunit 2)
- Dlg1 (discs large MAGUK scaffold protein 1)

GO term: membrane repolarization during ventricular cardiac muscle cell action potential
The process in which ions are transported across a membrane such that the ventricular cardiomyocyte membrane potential changes in the direction from the positive membrane potential at the peak of the action potential towards the negative resting potential.
Identifier: GO:0098915
Parent terms: is a membrane repolarization during cardiac muscle cell action potential; is a ventricular cardiac muscle cell membrane repolarization; part of ventricular cardiac muscle cell action potential
